Set: TG(24:1(15Z)/20:2n6/20:3n6)
Species: Homo sapiens
Database: Harmonizome dataset HMDB Metabolites of Enzymes
Link: http://www.hmdb.ca/metabolites/HMDB52193
Set type: metabolite
Association: protein-metabolite associations by manual literature curation
Measurement: association by literature curation

Genes (34):
- PNLIPRP2 (pancreatic lipase related protein 2 (gene/pseudogene))
- APOC3 (apolipoprotein C3)
- APOA4 (apolipoprotein A4)
- CPT2 (carnitine palmitoyltransferase 2)
- LPL (lipoprotein lipase)
- MGLL (monoglyceride lipase)
- DGAT2 (diacylglycerol O-acyltransferase 2)
- CPT1B (carnitine palmitoyltransferase 1B)
- P4HB (prolyl 4-hydroxylase subunit beta)
- CES1 (carboxylesterase 1)
- LIPC (lipase C, hepatic type)
- APOA5 (apolipoprotein A5)
- APOA1 (apolipoprotein A1)
- CEL (carboxyl ester lipase)
- LIPF (lipase F, gastric type)
- PNLIPRP1 (pancreatic lipase related protein 1)
- SLC27A1 (solute carrier family 27 member 1)
- PNPLA4 (patatin like domain 4, phospholipase and triacylglycerol lipase)
- LIPG (lipase G, endothelial type)
- LIPA (lipase A, lysosomal acid type)
- MTTP (microsomal triglyceride transfer protein)
- CETP (cholesteryl ester transfer protein)
- MOGAT3 (monoacylglycerol O-acyltransferase 3)
- CPT1A (carnitine palmitoyltransferase 1A)
- DGAT1 (diacylglycerol O-acyltransferase 1)
- APOB (apolipoprotein B)
- PNLIP (pancreatic lipase)
- PNPLA3 (patatin like domain 3, 1-acylglycerol-3-phosphate O-acyltransferase)
- PLB1 (phospholipase B1)
- CD36 (CD36 molecule (CD36 blood group))
- MOGAT1 (monoacylglycerol O-acyltransferase 1)
- APOE (apolipoprotein E)
- LIPE (lipase E, hormone sensitive type)
- MOGAT2 (monoacylglycerol O-acyltransferase 2)
